# liver (part 1 of 3)

Organism: Homo sapiens
Source: Harmonizome dataset HPA Tissue Gene Expression Profiles
Set type: tissue
Association: gene-tissue associations by differential expression of gene across tissues
Measurement: gene expression by RNA-seq

1: A large very vascular glandular organ of vertebrates that secretes bile and causes important changes in many of the substances contained in the blood (as by converting sugars into glycogen which it stores up until required and by forming urea). 2: Any of various large compound glands associated with the digestive tract of invertebrate animals and probably concerned with the secretion of digestive enzymes. (BRENDA Tissue and Enzyme Source Ontology, BTO_0000759)

High expression (1105):
C4B, ADCY10, SPRYD4, GSTZ1, APOC4-APOC2, CYP2D6, DCXR, NADK2, SDS, TF, MAT1A, CCL16, TAT, APOC4, APOC2, KDM8, HPX, GOLGA6A, UGT2B10, CYP2A6, HSD17B13, CYP8B1, NSUN6, APOF, HGFAC,
HP, CLPX, SERPIND1, SLC27A5, PLGLB1, PLGLB2, DHODH, PPP1R3B, AHSG, SERPINC1, RDH16, ADAMTS13, HRG, SLC38A4, ANG, SLC22A9, RTP3, ITIH1, ITIH3, ITIH2, ITIH4, CYP7A1, GYS2, ASGR1, ASGR2,
CYP26A1, F2, A1BG, KLKB1, F7, ADH1A, ARMC6, SLC25A47, C4A, PON1, GLUD1, CYP2E1, SERPINA10, SERPINA11, RCL1, GLS2, VTN, ALB, INHBC, INHBE, GGCX, CFHR3, CFHR1, CFHR4, SLC22A10,
LIPC, MTHFD1, SLC25A13, LCAT, AKR1D1, HPR, NR1I3, UROC1, RABEPK, GRHPR, SLC10A1, PGLYRP2, C9, C5, CP, ITPR2, PRG4, SLC22A1, UGT2B4, SERPINA7, MASP2, CYP2C8, LEAP2, FMO3, GBP7,
TCP10L, VKORC1, APOH, ATF5, SLCO1B3, HAAO, ABCB11, INSIG1, AMDHD1, CPB2, GLUD2, GOLGA6D, ABCB4, CYP27A1, CYP3A43, FGG, ACADSB, GOLGA6B, LINC01554, MMUT, PEMT, FGA, AMBP, CFH, ACSM5,
TDO2, UGP2, TFR2, FGB, LPA, MMACHC, SIGMAR1, SHBG, FDPS, AFM, RELN, GOLGA6C, GAS2, BAAT, SC5D, CYP2A7, PROC, ORM2, SLC2A2, THPO, C6, ORM1, DHTKD1, PECR, FCN2,
ACAT2, MMAA, ANGPTL3, LARP1B, ADH4, APOM, ACOT12, F12, HSD17B6, BDH1, APOA2, PLG, PCTP, PUS3, EBP, C3, MSMO1, CPN2, PTP4A1, CTH, HSD17B4, PNPO, HAMP, CFB, C8G,
HSD11B1, CYP3A7, GNPNAT1, MROH2B, ALDH5A1, GPLD1, APOC1, SAA4, ARG1, SERPINF2, LRG1, PON3, UGT1A4, ARID3C, C1RL, COLEC10, TTC36, GSTO1, INSIG2, PNPLA3, ANGPTL8, OSGIN1, SHMT2, TTPA, ALDH8A1,
TMPRSS6, AGXT, ASL, C1R, CAT, SCP2, AGT, EI24, SDC4, ADI1, ACAA1, SOD1, TPPP2, RBP4, GCKR, HPD, C2, AKR1C1, AKR1C4, BCHE, AGMO, ACOX1, MYO1B, IGFALS, STEAP3,
BCKDHB, TTR, SEPSECS, TLCD4, SARDH, SERPINA3, FAH, LONP2, HSD17B10, UPB1, PLIN2, SEC14L2, AKR1C8, TIMM8A, CLEC1B, NR3C1, MST1, CD302, CFI, PROX1, ACOX2, NIPSNAP1, DDT, IL27, PXMP2,
SLC30A1, F10, SERPINA1, EVA1A, IGFBP1, CPS1, SLC13A5, OIT3, FETUB, CYP4V2, ZNHIT1, RIDA, MMAB, SLC16A13, LRRC28, PCBD1, DECR1, GCDH, MGMT, ALDH2, RCAN1, DUSP10, HMGCL, PXDC1, SFXN1,
F11, MTHFS, IL1RAP, DDTL, ANGPTL6, ATP11C, ENTPD5, LPIN2, ECHDC2, CES1, TMPRSS9, PROS1, CHST13, CYP4A22, LARP4, ACAA2, AQP9, CDC37L1, F5, TANGO6, LRRC3, C4BPA, TTLL2, APOB, FST,
POR, ATOX1, LBP, CYP2B6, ADH1B, FAXDC2, TMT1A, HS3ST3B1, CRHBP, LEPR, HORMAD2, FMO5, SERPING1, SLCO2B1, CYP39A1, SLC25A20, SMLR1, PIPOX, LINC01558, OAF, SPDYC, CYP4A11, NEDD4, KNG1, CERS2,
CYP51A1, EHHADH, FGL1, CES5A, NLN, HABP2, AADAT, SLC22A7, GADD45A, SEC24B, C1S, SULT2A1, TMEM220, ELFN1, CYP2C9, SERPINA4, SEPHS2, CRP, RND1, ETFDH, CDO1, ACOT13, DHCR7, GCLC, COL18A1,
XYLB, SHB, ZNF684, ECHS1, PANK1, TMEM176B, NNMT, PPID, OS9, ACAD11, SERPINA6, USP18, TSKU, CPEB3, ZGPAT, FUOM, SLC35D1, CPT2, THNSL1, PHYH, FXN, TLCD4-RWDD3, TMEM53, C4BPB, AFMID,
TEX30, ERG28, PROZ, ABCA6, FRRS1, BCO2, CCDC38, FBXO8, FTCD, ABCD3, HSD3B7, CLDN14, GC, ETFB, GHR, MPLKIP, GCGR, UGT2B11, RAD23B, GLYCTK, TMT1B, SLC6A12, G6PC1, CNIH1, MPDZ,
AOX1, ADH6, ALDH7A1, GCH1, ADRA1A, SHFL, PKLR, EPHX1, CYB5A, ABAT, CIDEB, ECI2, ETNK2, APOA1, CBS, EBPL, ACBD4, SLC41A2, ABCC2, SEC14L4, MOCOS, DHRS3, SAR1B, TRIAP1, TMBIM6,
PC, SLC7A2, RAPH1, CLEC4G, MVK, HAGH, PTMS, GNMT, DPYS, C1orf53, PAQR9, TECTB, RGN, SLC27A2, SLC31A1, LYRM1, PCSK6, HPS5, GCLM, TTC39C, ACAT1, IQGAP2, SLC25A15, HSD17B7, SLC25A25,
TIGD2, PZP, PGRMC1, HYAL1, CLYBL, RIPPLY1, DEPDC7, CCDC152, LONRF3, GADD45B, OTC, ACSM1, GLYATL1, DCAF11, ERRFI1, HAL, AIG1, P4HA1, ACSL1, SCCPDH, FMO4, PAH, CHRNA4, ID2, ASS1,
ABHD2, APOC3, PPP2R1B, HAO2, PCCB, PIK3R4, KMO, PLCXD2, SLC25A18, DAO, TMEM205, SLC22A3, BTD, ORMDL3, ZXDB, NUDT7, LMAN1, AFP, ETNPPL, GOLT1A, ACSM2B, SAA2, CYP4F3, FAM8A1, CXCL2,
DCAF8, HMGCS1, ELOVL2, SLC51A, ADK, CRLS1, GLYAT, BHMT2, DHRS1, DMGDH, EPO, GCHFR, SLC10A5, RNASE4, BHMT, SLC16A2, ACOT2, SHMT1, THRSP, CHRD, AK3, MGST2, CYP3A4, ATF7IP2, UGT3A1,
ACSM2A, DDI2, SLC6A1, ST6GAL1, ART4, CLEC4M, TMCC1, CYP2C19, UGT1A1, UBB, HSD17B8, SPATA21, SLC9B2, PROSER2, ALAD, FCN3, TP53INP1, ASPG, CNDP1, MGST1, BHLHE40, PCK1, NPW, CUX2, ECH1,
ANGPTL4, HBE1, IDO2, CD14, PLA1A, HMGCS2, CYP1A1, TRPM8, DMRTA1, ASPDH, TMEM176A, VNN3P, ALAS1, NLRP14, GSTM1, ALDH9A1, TBX15, CBR4, ALDH1L1, SULT1A1, HGD, BLOC1S5-TXNDC5, HSDL2, STARD10, HLF,
PTGR1, SEM1, TCAIM, APOE, ALDH4A1, ERLIN1, NUDT6, PIGV, PHAF1, FAM9B, ACMSD, KLB, OXER1, PRODH2, GNE, TSLP, AMACR, FGGY, SLC17A1, CYP4F2, SORD, UGT2B7, IVD, CYP4F11, ZNF563,
PMPCA, MICU1, ALDH6A1, GLDC, HCN3, HPN, RBP5, NCOR1, ONECUT1, ACOT4, GALK1, SLC17A3, RFPL1, AGXT2, MPPED1, CRYAA, FBP1, LY6E, FAHD2A, A1CF, NIT2, HINT2, SAA1, ZFAND2A, SLC25A42,
TTPAL, ABCC11, CRYZ, SLC43A1, GRB14, DBH, BKGD, SLC1A2, HIBADH, RBFA, PRDX4, NAT8, TMEM97, SLC39A14, MBNL3, LBX2, GPAM, GLTPD2, GSTA2, RAD54L2, LGSN, DNAJC16, SEC16B, ALDH1B1, HJV,
APOL1, SRD5A1, ST3GAL6, SFXN5, NAT2, CHP1, STAB2, ACOT1, CLTRN, UGT2B15, MPC2, HINT1, AADAC, HNMT, DGAT2, SLC37A4, ETFA, FH, TRIM55, PLA2G12B, ALDH1A1, QDPR, PCYT2, MLYCD, MTCP1,
SUOX, ACSM3, ABCG8, SELENOP, GNAT2, KCNN2, BPHL, NUDT13, CYP21A2, GGH, APOL6, TRIB1, KHK, ELOVL6, YIF1A, SULT1E1, DBI, GPHN, NOCT, SDC2, MT2A, STYX, C19orf12, FN1, POLR2F,
PSAT1, GLT1D1, QPRT, PHLPP1, MASP1, WWP1, ZNF367, NPBWR1, INHBB, ISOC2, PDIA5, SCD, CTPS1, HDAC6, LIME1, MAIP1, REEP6, GAMT, MTCH2, GATM, SLC43A3, HEPN1, ABHD15, NRG1, SS18L1,
UAP1, VNN1, SLAMF9, PEX19, CRADD, MSRB1, TIPE1, CTBS, ADGRA3, WNK3, MIP, FYB2, OGDHL, UPP2, PPP1R1C, SMIM14, N4BP2L1, ALS2, AASS, MTFR1, PGM1, SCML1, SLC30A10, MLXIPL, SERPINA5,
NCOA4, UGDH, DIO1, PEBP1, CARHSP1, RDH11, LIN7C, CTCFL, ADGRG6, CREB3L3, ZC2HC1C, RDH5, DHRS4L2, FAM149A, MIR1915HG, RBM46, TNFSF14, SKAP1, FADS1, ABCC6, FAHD1, LAMP2, DBT, DNAJC25, CCND1,
GUSB, IDNK, MTTP, NTHL1, ECHDC3, ACO1, ABCG5, AJUBA, SDHC, PCSK9, IL17RB, HSPE1, MACO1, GBE1, CIAO2A, RARRES2, TTC38, SMOC1, GYG2, LACTB2, TFPI, GPR88, SIRT5, FOXA3, ASB9,
TST, TSACC, IGSF23, SCLY, DNAJB11, EBNA1BP2, HEPACAM, PDE11A, AS3MT, ALDOB, LRTM3, SERPINF1, CLU, AGTR1, TACO1, RGSL1, COLEC11, NR1H4, MAMDC4, MYO16, NR1I2, ADIPOR2, CYP7B1, AZGP1, SLC38A2,
MAGT1, ACKR2, ZNF648, VWCE, MPC1, ARL5B, SNTB1, HIBCH, CD5L, DHCR24, MT1X, KYNU, ANXA10, RHOB, SLC28A1, RND3, PCK2, CYP1A2, SLC46A3, PBLD, FAM169BP, PEX11A, PRR18, GFRA1, XDH,
MPST, EPB41L5, HOGA1, TM4SF4, SELENOO, NPC1L1, SLC47A1, CFAP57, PRAP1, TRIB3, SLC27A3, ACADM, AGL, MFSD2A, ETFRF1, SDSL, AK4, FNDC4, RFPL4A, TGFBR3L, SERPINE1, DECR2, DCUN1D1, PFKFB1, RNF130,
UGT1A8, TMEM123, CHAD, CTSO, MCEE, PLIN1, MIA3, SIK1, GOT2, DNAJC12, PHLDA1, FAM47E-STBD1, NFS1, SYT12, ENHO, PRSS53, AGMAT, IL13RA1, PAGE5, MET, ZCCHC2, DUSP6, LDLRAD4, DUSP16, DNAJA1,
PNMA6A, PCGF6, DHRS4-AS1, ONECUT2, CYP2J2, IL13RA2, DUSP23, PDIA4, SATL1, MLIP, ACTR3C, NLRP11, IGF2, NNT, CLCN5, PEX11G, HSPB9, CRYL1, TM4SF19, LHX2, ATRN, ADHFE1, APMAP, SLC34A1, LDLR,
TM6SF2, SETD9, GRPEL1, GCSH, APOA4, NUDT5, NECAB2, ARL6IP1, ACKR5, RTN4RL2, CEP43, MT1E, AKR1C2, GOT1, SLC25A52, NCAM2, ENPP1, SCARB1, IDH1, MTSS1, C2orf72, CYP2C18, PSG2, GMNC, MTHFD2L,
PPP1R3G, SPR, EPHX2, ZNF444, HSPD1, TGDS, SLC17A9, FXYD1, IDI1, MPDU1, GALNT2, IL6ST, CPOX, BBOX1, CCDC198, BTBD16, DHRS4, BLVRB, PDZK1, ARSL, DHRSX, ADGRG7, NUGGC, ATP13A3, NAGS,
SLC2A9, DCSTAMP, TENM1, PRXL2A, FAM20A, KLC4, SULT1A2, NEU4, UNC93A, MIX23, MIA2, DYNLT5, CYP4F22, MSRA, SMCO4, CNGA1, CLPB, PSG3, L2HGDH, MFAP3L, MCCC2, AIFM1, PRDX3, SORL1, PEX13,
CDA, CDC34, SOAT2, HSPA1A, NSDHL, DNASE1L3, MRPL14, ZIC4, MROH2A, SLC17A4, SYCE1, CMTM8, RBBP9, ERP29, ACSS3, P4HB, PNMA6B, SLC6A13, TOR1AIP2, ACY1, CCDC158, PYGL, FASN, ACACB, BCL2L10,
FADS2, IGFBP2, PSG1, CTAGE1, TMEM45A, AR, SEC24A, MALSU1, CCDC150, DPYD, TUBE1, DCAF6, EIF2AK4, TIMM10, FURIN, FAM13A, CLDN12, USP9X, LRAT, FAM151A, RHCE, CLDN1, POLDIP2, TM4SF5, TMEM192,
PGLYRP1, CBR1, DSG1, PCCA, LDHD, CNTLN, ISOC1, HSPA1B, MCCC1, NTF3, DESI1, GPT, COBLL1, SLC13A3, GSTA1, SLC5A9, PRDX6, NOTUM, DNAJC22, PALM3, NTN3, ZNF790, TMED5, CEBPD, MARCO,
MRPL32, NR0B2, TMEM14A, VWA8, ARHGEF26, MAOB, CCL4, FTL, GJB1, PLPPR1, CMC2, TFB2M, GNAT1, HHEX, MAN1A1, PI4K2B, ABHD14B, ENPP7, GCFC2, MRPL46, ACBD5, ZIC1, CALR, ADH5, PDXP,
GADD45G, CCL15-CCL14, RNF152, NR5A2, WNT11

Low expression (5275):
UBE2Q2, TMEM164, ACSS1, TSPAN17, SLC25A36, DPH2, SLC35E2B, ANKRD52, ARL2, DCTN2, ABCB9, LRRC14, SPATA9, KHDC1, ZNF142, DVL3, TBC1D13, ZFPL1, SRCAP, APPL1, RABL6, USP22, MAEA, FAM53B, SHLD1,
XYLT1, UBOX5, MAVS, GSTP1, MCRS1, PPP1R3D, SLC35E2A, ZNF646, SPATC1L, MAFG, ENTREP3, EXOC3, CIZ1, NCK2, RNF31, CPSF4, YKT6, CACNB1, TGFBRAP1, FAM90A1, PACS2, WDTC1, CYB561D1, USP21, C18ORF21,
MED22, PARP6, CYB5R5, GOLGA3, CCDC112, VPS4A, ATP13A2, PPP2R5B, LCMT1, THUMPD2, WDR37, TRIM65, ZSWIM1, FAR1, PRR19, HIF1AN, SOCS7, FOXK1, STRN4, MUSTN1, UBN1, PRRC2B, ALDOA, PSKH1, PCIF1,
VPS39, FOXJ3, RAB24, ZBTB40, RASA4B, INPPL1, PIGS, KAT6B, MCM3AP, DDHD2, ZZEF1, CCDC116, HCFC1, NEURL4, ZNF114, BLTP2, SNPH, DIRAS1, PDIA2, ABCC10, PDPR, UNC119B, CACNA2D3, VPS37C, SBF1,
MACIR, MLLT6, SGSM2, SH2B1, SH3GLB2, DOC2B, DEF8, L3MBTL1, ZNF213, ZNF783, RASA4, INPP5E, ZNF341, SCMH1, RNF144A, NAA40, EPS15L1, MAML1, RTL10, INPP5K, GRIN2C, PM20D2, CRAMP1, ZNF70, LLGL1,
N4BP3, PRRC2A, MTURN, FBF1, NIPSNAP2, GIGYF1, NATD1, TBC1D10B, SLC35E4, ASB16, PTPN23, MXD4, CAMTA2, DHX37, ZNF740, LTO1, RPP21, ZNF431, SCN3B, OXCT1, ZNF282, PLEC, CA8, MED25, WDR5,
CDK16, KIAA0513, HDAC4, EDC4, RNPS1, NSMAF, HDDC2, AP4M1, ZNF287, ZNF14, ZNF827, RAPGEF1, METTL9, TMEM201, SH3BP5L, TBC1D14, SLC25A12, ABR, RUBCN, MGAT3, MTMR3, FANCE, GAREM2, FBXL18, ZBTB12,
RERE, NIPAL3, NUMA1, ZNF320, GSK3A, ZNF74, WASH4P, SETD1A, IGBP1, CEP89, PHF2, CTBP2, CCNQ, THRA, TAF6, TCOF1, CEP68, IKZF4, RASGEF1A, NPIPA7, PPM1F, NELFB, SLC44A2, KATNB1, MBD1,
ARHGAP22, MYLIP, VIT, ZNF43, DNAJC5, TRIM7, SNX15, DNASE1, ILF3, ARIH2OS, CUBN, CAPN10, DEAF1, EP400, ZNF335, ACTR1B, MAU2, SP2, SMARCD3, SFSWAP, EIF4A2, NUTM2E, UBE4B, RNF214, BMP8A,
ZNF169, NRF1, DIP2A, ZNF496, NPEPL1, PRRT3, CCDC28B, SOS2, ZNF500, TECPR2, TAOK2, CHMP3, ZNF711, BCL7C, BRD9, PORCN, TIMM22, PKM, SPMIP8, YJU2B, MAF1, OPHN1, ACD, PLEKHG4, SLC35E1,
DAGLA, KLF13, MED15, ZDHHC8, TSC1, NCDN, TBCC, RNF216, SYCP2L, DCAF16, ZNF738, NELFE, HFM1, NOA1, GIT1, COG1, DPY19L2, CTDSP2, CHD5, CBFA2T2, XTBD1, ADCK1, FAM219B, CCDC93, KCTD2,
HSF1, PRX, METTL16, IQSEC2, STK25, KAT5, TMEM120B, NLE1, CSNK1E, RAVER2, XRCC1, NPIPA5, ANKS6, GRM2, SZT2, ARID1B, ELMO2, BTG2, GMEB2, ABL1, CAMKK1, IQCE, SLX4, RFXANK, PYCR2,
MAPK8IP3, DSTYK, RNF224, ZNF592, GCNA, TEKTIP1, EIF4H, FOCAD, SGSM3, GTF2F1, ZNF862, PALD1, TUBGCP6, MED13L, C22orf39, LENG8, KDM5C, CCDC154, UBE2O, INTS11, TMEM94, PIP4P1, DTD1, BRD3, COG2,
TBC1D22B, PDPK1, ZNF574, FOXO4, RMND5B, RUNDC1, SMCR8, PAK6, POLL, PCNX3, HPS6, MPRIP, ZNF793, SMPD4, RNPC3, RAB6B, IRAK1, FASTK, PRPF39, CENPT, ZNF785, CABIN1, FAM89B, CARM1, ADGRB2,
INPP4A, TTF1, UPF3A, ZNF714, DGCR8, RUSC1, FHIP2B, MFN1, AP3B2, KAT8, RBM44, ZNF607, ZBED5, EYA1, KRABD3, KLHL35, TAF4B, NUTM2A, BRSK2, FAM110D, DCAF4, INTS9, ANKRD13B, ZNF319, NOP9,
MFSD6, MAPKBP1, DPH7, CXXC1, NPIPA3, ABCC1, URM1, CNTD1, PODNL1, FAM168B, TAFAZZIN, NPIPA1, ZNF391, ANKRD23, STMN3, TMEM184B, MKRN2, LIMK1, PRR15, FAM193A, PGS1, LPCAT4, ZNF551, CCDC97, JADE2,
RADIL, ZER1, TUBGCP2, GGA1, IMPDH2, ARFGAP1, TRMT1, EXOC7, MRTFA, MTHFR, CTDNEP1, NF2, DTNBP1, GPD1L, DOCK3, ZNF506, BAP1, CBX6, AGAP5, PKIA, ZSCAN25, MSX2, SLC75A1, AXIN1, DNAAF4,
MPP2, MPP7, MLLT3, INO80, CNOT3, SPAG8, EBF1, GNPDA2, TRIM28, ARHGEF11, TTLL9, ZNF549, C1orf35, ZBTB26, BTBD2, TRIM45, RAB3D, LUC7L, MIER2, OGT, DMWD, SMG5, CIRBP, RALY, PNPLA6,
ZNF677, IDH3G, RAB3GAP1, ANAPC5, RABGGTA, CRIPAK, USP19, CASC3, UBAP2, AGO1, VAMP2, CSNK2A3, STK11IP, NBAS, CCDC136, BUD23, TRPC4AP, PRDM5, KDM3B, GTF3C3, CCDC66, FLYWCH1, RANBP3, AK5, AHSA2P,
E2F4, IGSF9B, LARP4B, OSBPL5, RPTOR, PSME3, AREL1, PLEKHM2, FOXK2, NPEPPS, FAM180B, GABBR1, TRIM62, RNF44, FTSJ1, MAPK3, KRI1, DNMT3A, SEMA4D, CS, KSR1, ZNF853, MCF2L2, MED27, PKD1,
OAZ1, MAPK7, MEF2D, OSBPL7, NUP188, PPOX, ZFP3, ERCC1, MADD, GPAA1, PLAGL1, CSNK1D, MED12, PLPP7, FOXJ2, SGSM1, CFAP58, STRIP1, ZNF526, HINFP, C22orf23, NPIPA2, TBCD, LIPE, BRD8,
KREMEN1, TBC1D3C, KMT2D, MYG1, MUTYH, STAM, CATSPERB, CUZD1, ST6GALNAC4, WRAP73, ABCF3, UBL7, ZNF778, EPRS1, WASF2, SLC39A13, C2orf81, CFAP45, SSNA1, MTHFD2, DNAAF5, TBC1D20, STK35, RGP1, NUTM2D,
C19orf25, LIG3, FPGT-TNNI3K, ZNF273, MARK3, WIZ, UBAC1, ZNF880, EIF3CL, DNAJA4, RAVER1, FLYWCH2, PROSER1, LARP1, DPF2, NT5C, GTPBP8, DDX51, LSM14B, GGA3, VAC14, B3GALT4, CHTOP, ZNF384, NHP2,
C21orf58, NPRL2, DCTN1, IQCC, MYBBP1A, FAM53C, BCL9L, LRFN4, PIAS3, MFF, MUS81, NSD1, ZNF233, FAM218A, TTLL1, GRID2IP, ZNF66, CCDC22, OTUD3, LRRC37A3, CYTH3, TNPO2, BEND3, DVL2, TOM1L2,
ADAM15, PFKP, FAM168A, ICA1L, GPR63, NUTM2B, ANKRD11, RPSA, FBXO32, WWC3, NAV1, DHX34, CIB2, POLR3D, IDS, RFXAP, UNK, ARL17A, RHOF, RAP1GAP2, NUDT17, NT5C3A, TP53TG3C, RUFY2, IGF1R,
KIF5A, ZNF365, HDAC7, TRIM13, PSD2, REEP2, ASNS, FAM131B, ZNF692, MAZ, CFAP157, S100A6, C1orf52, CDC37, LRRC37A, MKRN1, DTX3, NT5DC2, SLC45A4, ZNF589, PLXDC1, SLC61A1, MAP1A, MYH15, LZTS2,
FHOD1, PRKRIP1, WDR45, TNKS, HNRNPDL, TPD52L2, PDCD2, NAA16, FAM217B, TMCC2, ZMYND8, CARD19, PRR34, ADGRL1, ARTN, KLHL11, TFAP4, ZNF354A, TJAP1, ZNF775, UBE2J2, BRPF1, GRIK5, MAPK9, THAP12,
RRP9, CEP250, NR2C2, GATD1, SIN3B, COPS9, EME2, LRRC37A2, SHARPIN, APC2, SCAMP3, RGL2, BLTP3A, PRDM4, LARS1, SCN5A, P4HTM, LYSMD4, ZNF236, MMP28, MED10, OBSCN, SLC4A3, PPP5D1P, GRAMD1A,
GNAZ, PCYOX1L, VPS52, ANKRD27, GTPBP3, FAM193B, RPRD2, GPR173, CDAN1, CAD, BRF2, RTEL1-TNFRSF6B, EXTL3, IPO13, ARHGEF37, DMPK, LUC7L3, CLK3, ARL16, ADISSP, HAPLN3, IMPDH1, PIDD1, TMEM259, C2CD3,
SNX13, STXBP5, BAZ2A, NCAPH2, GCN1, VPS72, NRIP2, NSD2, RPS6KA2, RARG, ZNF671, ATG4D, PLAGL2, DNAAF9, AP3D1, ZNF611, HMGXB3, SNX29, BEX2, LRP12, METTL22, APBB1, RAD23A, ATP13A1, RWDD1,
TAMM41, CEP192, GPATCH2L, NSUN5, CLSTN1, FGF18, B3GNT4, HERC2, DKFZP779L1853, GOLGA8A, ACKR1, STAC2, ADAM22, GON4L, UBE2M, DENND4B, EVI5L, ZNF493, TPCN1, MARK2, FRS3, U2AF1L4, ARL17B, SLC9A8, ZNF71,
POLR3E, KANSL2, IST1, ZDHHC24, PNPT1, TECPR1, ZNF333, PLAAT5, TMEM147, PPP1R12C, ATP8A2, VPS51, WSCD2, PRDM2, ADGRB1, BLVRA, IQSEC3, GPD2, NPIPA8, VILL, ZNF595, LPAR4, ULK3, UNKL, EID2B,
PPIP5K1, DUSP28, TARBP1, ZMIZ2, RTL6, RAD17, GTPBP2, UBE3D, CDH24, MTR, NME2, ZNF76, UBXN1, BCL9, SSBP4, NEGR1, HSD17B1, GNB3, TIGD5, MICALL1, ASB6, MAP3K12, MMP17, STUM, GDI1,
CACNA2D2, KCTD19, SLC9D1, SLC2A11, NDOR1, C8orf58, COG5, ACOT11, SETD1B, DHX30, KCNN1, IZUMO1, KMT2B, TBC1D3, TP53TG3B, PHF1, TMEM80, ZNF580, INTS8, ASH1L, C8orf33, SLC25A51, LRRC37B, ANKZF1, PSMC3IP,
GRK6, FIZ1, AMPD3, CHMP4B, MGAT5B, IARS1, POU6F1, FSD1L, PACS1, CCDC39, GPR107, ZNF426, EDRF1, PDP1, PHPT1, CIMAP3, PIANP, PELP1, ACTR1A, FBXW8, SLC41A1, CDKN2D, RABEP2, RFLNA, ARHGEF3,
TMEM256-PLSCR3, SMARCC2, DHPS, ZNF710, ATXN1L, ERCC3, DSCC1, LY6G5C, ABCA3, G6PC3, PLAAT1, LY6K, PROX2, LRRN4CL, PTDSS2, MTA1, PRR14, HNRNPUL1, RBM3, RHOBTB2, EPHA4, A4GALT, TP53TG3, CPXM1, PFKFB2,
RIMKLB, ZNF202, PLXNA3, CCDC86, ZNF446, KCNJ11, PRMT1, NELFA, USP46, BRD1, HOPX, IP6K1, DNM2, GPC2, PRDM11, NFRKB, CDK11B, PPIE, GALNT12, SLC25A24, ZFTRAF1, GOLGA6L9, RP9, HDAC5, CUEDC1,
CEP126, SNU13, KIAA1143, NCOR2, ZNF135, BLMH, GTF2I, SLC7A6, GXYLT2, NAA38, BEND5, ZNF547, LDB1, HSPA14, ZNF251, ZFP62, XPO6, CDKN2C, SCRIB, RUNDC3A, COA1, PAGR1, WDR47, CASTOR2, QRICH2,
RPL21, TRAIP, YJEFN3, CCDC9B, HIC2, BSG, EZH1, ZNF436-AS1, TANGO2, HOXA7, KDM1A, ARL10, RBM20, CCDC71, GATA2, THBS3, MTMR1, XPO5, ZFP28, TAF1C, TMEM132C, SLC6A9, SSBP2, FSCN2, TADA2B,
SENP3, ATAD3B, ZFP82, KIF5B, ANKS3, RPUSD1, MED24, SMARCA4, NDRG3, DYNC1LI2, RNF39, KY, ZNF629, GBF1, LZTR1, NCAPD2, NLRX1, WDR6, RPSA2, ZNF7, OXLD1, ADAM23, ATRAID, SPINDOC, PIP5K1C,
LDAF1, ZDHHC7, DYRK2, METTL17, COLGALT2, MEGF11, SFRP2, UBALD2, ALDH1L2, IP6K2, TBC1D9B, ESS2, FBRS, MZF1, ADM5, FIBP, CNTNAP1, GOLGA6L19, CHD3, ZMYND19, POLDIP3, ARHGAP33, CCT8, EIF3C, CRACDL,
UBL4A, BCL2L2, MOB2, PLCD4, NOX5, PNMA1, AAAS, MAP2K7, B4GALT7, TSC22D4, BORCS6, AMZ2, ZIK1, KRT86, SRM, CCDC171, AKAP8L, DDX49, KAT2A, KLC1, SLC9A1, FHDC1, ZNF77, ANKLE2, ITM2A
